# Reduced tissue 3-methylglutaconyl-CoA hydratase activity

Organism: Homo sapiens
Source: Human Phenotype Ontology gene annotations

Activity of the mitochondrial enzyme 3-methylglutaconyl-CoA hydratase (EC 4.2.1.18) in tissues below the lower limit of normal. The activity can be measured in multiple tissues including culutured fibroblasts.

Genes with this phenotype in their diseases (1):
- AUH (AU RNA binding methylglutaconyl-CoA hydratase): 3-methylglutaconic aciduria type 1 (OMIM:250950, 2/2)

Identifier: HP:6000577
Parent terms: is a Abnormal tissue enzyme concentration or activity
